Phenotype: delayed palatal shelf elevation
Species: Mus musculus
Database: Mouse Genome Informatics, Mammalian Phenotype annotations of single-gene genotypes
Description: delay in the timing of the process in which the palatal shelves move from a vertical position in the orofacial cavity to a horizontal apposition above the developing tongue
Identifier: MP:0021166
Parent terms: is a abnormal palatal shelf elevation

Genes whose perturbation gives this phenotype (11):
- Crkl (Crk like proto-oncogene, adaptor protein): Crkl<snoopy>/Crkl<snoopy> PMID:25565927
- Fgf9 (fibroblast growth factor 9): Fgf9<tm1.2Zqch>/Fgf9<tm1.2Zqch> PMID:33959039; Fgf9<tm1.2Zqch>/Fgf9<+> PMID:33959039
- Fuz (fuzzy planar cell polarity protein): Fuz<Gt(OSTGST001398)Lex>/Fuz<Gt(OSTGST001398)Lex> PMID:21935430
- Osr2 (odd-skipped related 2): Osr2<tm1Jian>/Osr2<tm1Jian> PMID:19389375
- Rspo2 (R-spondin 2): Rspo2<tm1Nuv>/Rspo2<tm1Nuv> PMID:21237142
- Six2 (sine oculis-related homeobox 2): Six2<tm3(EGFP/cre/ERT2)Amc>/Six2<tm3(EGFP/cre/ERT2)Amc> PMID:31765609
- Sox2 (SRY (sex determining region Y)-box 2): Sox2<tm1Lpev>/Sox2<tm4Lpev> PMID:23638914
- Specc1l (sperm antigen with calponin homology and coiled-coil domains 1-like): Specc1l<em1Kumc>/Specc1l<tm1Kumc> PMID:33446878
- Tbx2 (T-box 2): Tbx2<tm1.1(cre)Vmc>/Tbx2<tm1.1(cre)Vmc> PMID:19769959
- Trps1 (transcriptional repressor GATA binding 1): Trps1<tm1.1Shiv>/Trps1<tm1.1Shiv> PMID:31130868
- Wiz (widely-interspaced zinc finger motifs): Wiz<em1Ccpcz>/Wiz<em1Ccpcz> PMID:34150743
